C1orf50 (Homo sapiens): relations recorded in curated interaction databases

C1orf50 interacts with ADCY4 (IntAct/BioGRID) [PMID 32296183]; AHCY (IntAct/BioGRID) [PMID 21516116, 25416956, 25910212, 26186194, 28514442, 31515488 and 3 more]; APPBP2 (IntAct/BioGRID) [PMID 25416956, 32296183]; CECR2 (BioGRID) [PMID 31753913]; CRX (IntAct/BioGRID) [PMID 32296183]; EHHADH (IntAct) [PMID 32296183]; EIF2B1 (IntAct/BioGRID) [PMID 32296183]; EPM2AIP1 (IntAct/BioGRID) [PMID 21516116, 25416956]; HNF1A (BIND) [PMID 14988562]; INCA1 (IntAct/BioGRID) [PMID 32296183]; LRP2BP (IntAct/BioGRID) [PMID 32296183]; MEOX1 (IntAct/BioGRID) [PMID 32296183]; MEOX2 (BioGRID) [PMID 32296183]; NTAQ1 (IntAct/BioGRID) [PMID 25416956, 27107012, 31515488]; REL (IntAct/BioGRID) [PMID 32296183]; S100A2 (BioGRID) [PMID 33961781]; SOX2 (BioGRID) [PMID 34732716]; TCF4 (IntAct/BioGRID) [PMID 32296183]; TOP3B (BioGRID) [PMID 35748872].